GO term: tRNA (cytidine-N3)-methyltransferase activity
Species: Candida albicans SC5314
Database: Gene Ontology annotations
Description: Catalysis of the reaction: a cytidine in tRNA + S-adenosyl-L-methionine = an N3-methylcytidine in tRNA + H+ + S-adenosyl-L-homocysteine.
Identifier: GO:0052735
Synonyms: S-adenosyl-L-methionine:tRNA (cytosine-3-)-methyltransferase activity; S-adenosyl-L-methionine:tRNA cytosine-3-methyltransferase activity; transfer ribonucleate cytosine 3-methyltransferase activity; tRNA (cytidine-3-)-methyltransferase activity; tRNA (cytosine 3)-methyltransferase activity; tRNA (cytosine-3-)-methyltransferase activity
Parent terms: is a tRNA (cytidine) methyltransferase activity
Aspect: molecular function
Evidence codes: IBA biological aspect of ancestor

Genes annotated directly (1):
- ABP140 (Abp140p): enables, IBA
